Phenotype: heart right ventricle outflow tract stenosis
Species: Mus musculus
Database: Mouse Genome Informatics, Mammalian Phenotype annotations of single-gene genotypes
Description: abnormal narrowing or constriction of part of the anteriosuperior, smooth-walled portion of the cavity of the right ventricle, beginning at the supraventricular crest and terminating in the pulmonary trunk
Identifier: MP:0010449
Synonyms: arterial cone stenosis; conus arteriosus stenosis; heart right ventricle outflow tract obstruction; infundibular pulmonary stenosis; infundibular pulmonic stenosis; infundibulum of right ventricle stenosis
Parent terms: is a abnormal heart right ventricle outflow tract morphology
Child terms with annotated genes: pulmonary valve stenosis (18)

Genes whose perturbation gives this phenotype (8):
- b2b191Clo: b2b191Clo/b2b191Clo
- Gja1 (gap junction protein, alpha 1): Gja1<tm6.1(Gjb3)Kwi>/Gja1<tm6.1(Gjb3)Kwi> PMID:16449318
- Hhex (hematopoietically expressed homeobox): Hhex<tm1Cwb>/Hhex<tm1Cwb> PMID:15459110
- Megf8 (multiple EGF-like-domains 8): Megf8<tm1.1Ddg>/Megf8<tm1.1Ddg> PMID:24052814; Megf8<Gt(G037A09)Wrst>/Megf8<Gt(G037A09)Wrst> PMID:24052814
- Myh10 (myosin, heavy polypeptide 10, non-muscle): Myh10<tm2Rsad>/Myh10<tm2Rsad> PMID:9356462
- Ntf3 (neurotrophin 3): Ntf3<tm1Par>/Ntf3<tm1Par> PMID:8841198; Ntf3<tm1Par>/Ntf3<+> PMID:8841198
- Trip11 (thyroid hormone receptor interactor 11): Trip11<Gt(AJ0490)Wtsi>/Trip11<Gt(AJ0490)Wtsi> PMID:19112494
- Zfpm2 (zinc finger protein, multitype 2): Zfpm2<tm1Sho>/Zfpm2<tm1Sho> PMID:10892744; Zfpm2<tm1Jml>/Zfpm2<tm1Jml> PMID:10888889

Further genes annotated to more specific terms (17):
b2b999Clo Tfap2a Hey2 b2b1580Clo Gata4 b2b2187Clo Hbegf Ackr3 Phc1 Dnah11 b2b1297Clo b2b246Clo Adam19 Cplane1 Fgfrl1 Galnt1 Ntrk3
